Organism: Homo sapiens
Source: ChEA3 tissue library, endocrine glands
Content: genes co-expressed with the factor in samples of this tissue

Co-expressed genes (300):
KIRREL1, CDKN2A, ERCC6L, MCM2, RAD51AP1, SHCBP1, NCAPG2, CHAF1A, MCM10, MCM4, DNMT1, RACGAP1, FANCI, FEN1, CDCA2, DTL, CEP55, CDCA4, KIFC1, CDC6, PLK4, PCNA, HASPIN, CIP2A, MYBL2,
ATAD2, SPAG5, E2F1, ALX4, TUBA1B, CDCA5, COLGALT1, NCAPH, PRKDC, TICRR, YBX1, USP1, DDX21, NXPH2, DHFR, URB2, EXO1, TOPBP1, H2AX, SMC4, CDCA8, UHRF1, KIF18B, SKA3, MTFR2,
TTK, RP11-565P22.6, TPX2, CDC25A, NCAPG, CENPM, ELF4, MAK16, RFC3, SACK1D, ANLN, TMPOP2, ANKRD33B, KIF2C, ALYREF, ZNF367, KIF11, C4orf46, PARP1P1, CH507-236L23.2, CH507-338C24.2, CCNA2, NRAS, CCNE2, SET,
KPNB1, MKI67, DONSON, RAD54B, RFLNB, KIF20B, MASTL, PVR, ARHGAP11A, RAD54L, TOP2A, CH17-296N19.1, SHOX2, CDK2, TCF19, CTD-2319I12.10, POLA1, KIF14, FIGNL1, TFRC, RAD18, CENPF, POLQ, ASPM, ECT2,
SURF4, LRP12, SSR3, KIF4A, KIF15, SLBP, CDC25C, ZWINT, LRRC59, SLC16A1, IRAK1, RSL1D1, PTGER2, YWHAZ, HELLS, TUBA1C, DNA2, NCS1, ONECUT2, TMEM201, ZNF695, HSPA8, CCNB2, CDC45, MCM5,
WWTR1, CENPO, ABCA12, NCEH1, LMNB2, NPM1, NUP205, ORC1, RP13-582O9.6, YARS1, STIL, JPT2, MCM3, ENO1, IPO4, BAG2, IPO9, GLO1, COPS3, XRCC4, FOXM1, FAM111B, FANCA, TMPO, POP1,
SPRTN, GPR15, RP11-805F19.4, SLC7A5, HS3ST3A1, NSUN2, HEATR1, HACD2, DIAPH3, MSANTD3, NCAPD2, CLIC4, ESPL1, NUP153, CENPU, STAC, AC243687.1, EZH2, MYBL1, GINS1, MELK, ABCF2, CTD-2116N17.1, TOMM40, TXNDC16,
GNG12, ULBP3, PTBP3, GAS2L3, ABCE1, WDR76, DSCC1, RAD23B, TSR1, IPO5, FAM81A, POLD1, CDKN2C, FOSL1, RBL1, CHST3, AK4, NYX, YWHAG, ZIC2, CFHR3, SEPTIN11, MIS18BP1, GTF3C4, UCK2,
TAGLN2P1, CUL2, RP1-136J15.5, RPSA, E2F3, NUP50, DEPDC1, FLNA, TPM3, CSE1L, PLAGL2, RP4-576H24.4, NSD2, MTHFD2, CCDC138, TACC3, NKX2-5, TGS1, NUP188, GBX2, NPLOC4, NUP58, KRT81, FIGN, IKBIP,
MCM6, CATSPERQ, RP11-564D11.3, BZW1, S100A2, IQGAP3, HJURP, MTCL3, LMNB1, NIBAN1, MGAT5B, KIF23, XRCC3, AC023283.1, CEP85, PTBP1, NEMP1, NOL8P1, RP11-381E24.1, FANCB, PAK1IP1, COTL1, SNRPEP4, RBM24, SRPK1,
TAS2R2, AC013444.1, RFC5, PAICSP1, ZMYND19, SLC25A1P5, RPS2, TFAM, UBE2S, DDX18, GGH, MCM7, DDX20, ASAP1, TNFRSF11A, SENP1, BCO1, IARS1, RRAS2, NOLC1, TPT1P5, SLCO1B1, SLC17A3, NOC2L, PLK2,
RHBDL3, CALB2, LY6K, BATF3, CSTF1, B4GALNT1, PAX2, ZNF887P, KIF24, ILF2, RGS20, TFDP1, HSP90AA1, NOL11, CERS1, UHMK1, SOCS4, EXOSC10, DEPDC1B, SAPCD2, RIPK2, PAICS, LIN54, ZNF488, CENPE

Transcription factor: E2F8 (E2F transcription factor 8)
